Organism: Rattus norvegicus
Source: Gene Ontology annotations
Aspect: biological process
Evidence codes: IDA direct assay; IEA electronic annotation; ISO sequence orthology

Genes annotated directly (5):
- Crhbp (corticotropin releasing hormone binding protein): involved in, IDA PMID:11334796
- Diaph1 (diaphanous-related formin 1): acts upstream of or within, ISO
- Col6a1 (collagen type VI alpha 1 chain): acts upstream of or within, ISO
- Nppc (natriuretic peptide C): involved in, IEA; ISO
- Diaph2 (diaphanous-related formin 2): acts upstream of or within, ISO

GO term: multicellular organismal locomotion
Locomotion in a multicellular organism, i.e. self-propelled movement of a multicellular organism from one location to another.
Identifier: GO:0071965
Parent terms: is a locomotion; is a multicellular organismal movement
